Gene set: Microbody membrane
Species: Homo sapiens
Database: Enrichr library Jensen COMPARTMENTS
Set type: proteins located in a subcellular compartment
Resource: http://compartments.jensenlab.org/

Genes (56):
ABCD1, ABCD2, ABCD3, ABCD4, ACBD5, ACOX1, ACSL1, ACSL3, ACSL4, ACSL6, AGPS, ALDH3A2, ARF1, ATAD1, CAT, CNOT1, DAO, DECR2, DHRS4, FAR1, FAR2, FIS1, FNDC5, GNPAT, HMGCR,
HSD17B4, IMPDH2, MAP2K2, MAVS, MGST1, MPV17L, PECR, PEX1, PEX10, PEX11A, PEX11B, PEX11G, PEX12, PEX13, PEX14, PEX16, PEX19, PEX2, PEX26, PEX3, PEX5, PEX5L, PEX6, PNPLA8, PXMP2,
PXMP4, SLC25A17, SLC27A2, SYT7, TMEM35A, TTC1
